BL2731 (SIN3A)
Homo sapiens, Harmonizome dataset NURSA Protein Complexes

Set type: protein complex
Association: protein-protein complex associations by identification of protein in complex recovered using IP-MS
Measurement: protein complex by immuno-precipitation followed by mass spectrometry

Genes (286):
EIF2S3, CEP170, KLF13, VIM, RAD50, MRE11, SIN3A, NUMA1, H2BC17, BBX, ING2, ACTG1, GTF3C1, RBM39, CCT7, FOXK2, TCOF1, EIF4A3, RPLP0, U2AF1, ARID4B, HSPD1, SINHCAF, RPL10A, PHF8,
PRPF4, RANGAP1, S100A9, HLTF, HNRNPA0, H1-10, HRNR, RFC2, FANCM, AHNAK, DDIT4, SIN3B, NPM1, RBM14, RPL12, WDR82, FIP1L1, CHD8, MKI67, MAX, DNAJA1, DIDO1, SNRNP200, TBL3, TUBB,
RUVBL2, CDK7, CNN2, UBTF, POLR1C, PCBP1, XRCC5, DDX5, RPS3, EIF2S1, ING1, HBP1, NCF2, HSPA1A, KLF16, MAPRE1, SMARCA4, EXOSC10, AGGF1, HNRNPK, TOP1, RBBP7, RACGAP1, SUPT16H, RPL7A,
RCOR1, PSIP1, SAP130, MED27, SAP30L, KARS1, CSNK2A2, RBM15, CNOT1, HNRNPD, DHX9, COPZ1, SCAF8, MTCL1, HCFC1, BRMS1L, NELFB, ACTB, FOXK1, NOL7, SYNCRIP, PDCD10, PCBP2, EFTUD2, U2AF2,
TARDBP, KHDRBS1, POLR3G, SEPTIN6, DDB1, RBBP4, POLDIP3, S100A7, MXI1, SEPTIN2, NONO, RFC3, SAP30, LIN54, GTF2H2B, HSP90AA1, EEF1G, EXOSC8, PUM1, LMNA, PRPF8, POLR1B, SPTAN1, MXD1, CKAP5,
POLR1A, EWSR1, DDX17, RAVER1, DUS3L, HNRNPA3, MXD4, PRKDC, SNRPD3, RANBP2, TOP2A, HSPA6, HNRNPH1, FUS, ZNF687, SEPTIN9, BRMS1, RIF1, TNRC18, TUBA1B, RPL11, HSP90AB1, IQGAP1, SUDS3, RPL21,
SNRNP40, CLASP2, PARP1, CNOT7, EEF1D, GTF3C2, C4B, HSPB1, TOX4, SMN1, NUCLEOLIN, TAF1L, COPA, GAPVD1, DDX52, DYNC1H1, CDC5L, MNT, GTF2IRD1, RPL4, TUBA3C, RBM25, YWHAG, VPS52, HNRNPU,
EIF4A1, CNOT12, FLNB, MATR3, CSNK2A1, GTF2I, AKAP13, RFC4, HNRNPF, ACTC1, TMPO, PTBP1, HMG20B, WDR5, TAF6, XRCC6, RAB33B, ZNF235, PSME3, RPS8, ATM, HSPA1B, MTA2, TRRAP, RBMXL1,
PPP1R10, RAB11A, HP1BP3, CHD3, CCAR2, HNRNPC, INTS4, POLR2H, MORF4L1, LARS1, RPRD1B, HDAC1, EBNA1BP2, AKAP8L, EEF1A1, CSNK1A1, KIF14, LIN52, RRM2, MAP7, PHF23, PRR4, EEF1A2, ARID4A, CASP14,
FLNA, HSPA9, MBP, ARHGEF2, PABPC4, INO80E, GTF2H1, SP1, RPS4Y1, ORC1, RPL7, HDAC2, SRP19, NOL11, TUBB3, HNRNPAB, HSPA5, HNRNPM, SLTM, SCAMP3, NFRKB, KIFC1, PPP1CC, SFPQ, TUBA3E,
HNRNPA2B1, FBLL1, HNRNPA1, TAF10, NOLC1, MDC1, CHD4, TRIP13, MED31, SARNP, EPRS1, TMEM94, HNRNPR, SNRPE, RPS27A, NOP56, TOP2B, DKC1, ACTR5, HSPA1L, MARS1, KIF15, H2AC15, HSPA8, KIF23,
RFC5, CAPRIN1, CLASP1, TPR, RPL23A, ALYREF, SMAD7, DSP, PRPF40A, DDX3Y, ELOA
